Gene list: 18593951-TableS2
Species: Homo sapiens
Database: Harmonizome dataset GeneSigDB Published Gene Signatures
Study: PMID:18593951
Link: http://genesigdb.org/genesigdb/signaturedetail.jsp?signatureId=18593951-TableS2
Set type: PubMedID
Association: gene-PubMedID associations by PubMedID of publication reporting gene signature
Measurement: association by data aggregation

Genes (238):
CILP, BAG1, DNMBP, OPTN, SIM2, CIB1, HOXA10, SIRT3, RGPD8, ISG20, CYLD, CDK19, PCSK5, PRKDC, NEDD8, NR2F2, SLC67A2, ZFP69B, ARNT, SPATA2, ANXA1, ACKR4, SNRPD3, PDZK1, ANXA9,
FBXL18, GULP1, TMED3, FKBPL, GFRA1, LRP4, ARHGAP24, ACTR5, GGA2, AQP3, ATP6V1H, CUX1, PDE3B, TPSAB1, ZFYVE9, MARK4, CLDN10, ENDOD1, VPS41, ADCK2, PDIA5, TRAPPC10, ENSA, SAMD4A, FLG,
TDP2, PLAGL1, LY6E, SH3GL1, SON, IRGQ, CMTM6, BTBD1, PCNX1, ZBED4, MTMR9, DPPA4, PALS1, ANKRD55, CCDC181, OPA1, KDM6B, VAMP8, LEFTY2, SLC16A10, ZMYM2, BTN2A1, CLTA, DACH1, SLC19A2,
HYMAI, ISCA1, ACOT13, COQ2, RNF5P1, PCNX4, GADD45GIP1, CLIC1, CHD1L, YIPF2, TUBB4A, STC2, GH2, SP100, CA5B, FSCN3, EYA4, SAT1, MYL12B, CSRNP2, DOK5, UBB, APBB2, CFI, JMJD6,
ATG2B, SCAF4, URI1, PCK2, WASF1, SIRT5, IRF2BP1, CEMIP, BBS9, NDUFB3, SPTLC2, EMC1, CAMSAP1, EXD2, PHACTR2, RGS3, TMEM8B, PLSCR1, RGS14, MTUS2, IQGAP1, FLT1, TSPO, MAD2L1BP, GSN,
AKR1B10, SV2C, ENDOU, CYB5R1, TKTL1, BHMT2, ALDH6A1, GMPR, ZFYVE26, GOSR1, COL4A6, CCDC170, CFB, SP4, ZNF354A, ZFAND6, SYNJ2BP, PELO, TLE2, DSTNP2, SPR, TRPC6, NSD1, CCT5, PLAAT4,
SNAP29, GSE1, SACS, GGT1, PSD3, ZMIZ1, ZSWIM1, CRY2, TM2D3, BBOF1, RAB11A, WDR83OS, CP, PLXNB1, GAA, ELOVL1, FYN, PCTP, LRP6, SOX11, SLCO1A2, SLC29A3, RHOBTB3, PGCKA1, PCM1,
ATF7IP, PDCD1LG2, PHC1, ADCY1, FOXN3, CKLF-CMTM1, DAAM1, TBC1D13, SOX14, HOXD1, ZNF529, GPR39, IFI16, ARPC2, WHR1B, SLC15A1, MATN1, TRIL, TCF3, PGAP3, ICAM3, IQGAP2, TM4SF1, DHPS, NDUFB2,
NDRG3, SLC3A1, NDUFA1, NKIRAS2, C6, RBX1, ITSN1, STK32B, OTUD3, MYO15B, SEC61B, ECEL1, DNPH1, MCTP1, AASS, TAGLN2, RUNX1, SYT1, KCNK5, CCND3, NTNG1, FLOT1, NCOA1, SLC14A1, ABCA6,
CHRNA1, MCTS1, TECPR2, NDUFS6, ZNF780B, MCUB, DOP1A, EIF2S1, NFS1, EFS, ZHX3, PFAS, MSANTD2
